keratinocyte progenitor cell
Danio rerio, ZFIN single-gene phenotypes, by affected structure or process

A cell that will become a keratinocyte. Keratinocyte progenitor cells develop from epidermal stem cells in the ventral ectoderm that are DeltaC negative and Tp63 positive.

Identifier: ZFA:0007124
Synonyms: keratinocyte progenitor cells
Parent terms: is a anatomical entity; is a cell
Aspect: zebrafish anatomy

Genes whose perturbation gives this phenotype (1):
- mafba (MAF bZIP transcription factor Ba): (cell population proliferation decreased rate) mafba<hzu17/hzu17> ZDB-PUB-211129-55; (apoptotic process decreased rate) mafba<hzu17/hzu17> ZDB-PUB-211129-55
